Organism: Mus musculus (genes given as human orthologs)
Source: Harmonizome dataset MPO Gene-Phenotype Associations
Set type: phenotype
Association: gene-phenotype associations from phenotyping studies of knockout mice
Measurement: association by various assays depending on phenotype

Genes (27):
B3GNT6, CFTR, CGN, CYLD, FADS2, FPR2, GNAI2, IL2, IL6ST, KIT, KITLG, LTBP4, MMP7, MUC2, NFIL3, NLRP6, PGLYRP1, PGLYRP2, PGLYRP3, PGLYRP4, PKHD1, PLG, RC3H1, SOX2, TGFB1,
TP53, VDR

Gene set: gastrointestinal ulcer
any lesion on the mucosal surface of the gastrointestinal tract, usually produced by the sloughing of inflammatory necrotic tissue (Mammalian Phenotype Ontology, MP_0003300)
Link: http://www.informatics.jax.org/searches/Phat.cgi?id=MP:0003300
